Organism: Homo sapiens
Source: Enrichr library BioPlex 2017
Set type: proteins that physically interact with the named protein or belong to its complex
Resource: http://bioplex.hms.harvard.edu/

Genes (16):
- TAS2R7 (taste 2 receptor member 7)
- F2RL1 (F2R like trypsin receptor 1)
- EDNRB (endothelin receptor type B)
- ST6GAL1 (ST6 beta-galactoside alpha-2,6-sialyltransferase 1)
- KDELR3 (KDEL endoplasmic reticulum protein retention receptor 3)
- KIR2DS2 (killer cell immunoglobulin like receptor, two Ig domains and short cytoplasmic tail 2)
- ARL13A (ARF like GTPase 13A)
- HACL2 (2-hydroxyacyl-CoA lyase 2)
- ALDH3A2 (aldehyde dehydrogenase 3 family member A2)
- FZD10 (frizzled class receptor 10)
- MAS1 (MAS1 proto-oncogene, G protein-coupled receptor)
- INTS1 (integrator complex subunit 1)
- IL13RA2 (interleukin 13 receptor subunit alpha 2)
- DKKL1 (dickkopf like acrosomal protein 1)
- APLNR (apelin receptor)
- ST8SIA1 (ST8 alpha-N-acetyl-neuraminide alpha-2,8-sialyltransferase 1)

Gene list: INTS12
